Disease: Peyronie's disease
Species: Caenorhabditis elegans
Database: Alliance of Genome Resources disease annotations
Description: A condition characterized by hardening of the PENIS due to the formation of fibrous plaques on the dorsolateral aspect of the PENIS, usually involving the membrane (tunica albuginea) surrounding the erectile tissue (corpus cavernosum penis). This may eventually cause a painful deformity of the shaft or constriction of the urethra, or both.
Identifier: DOID:8616
Synonyms: fibrous cavernitides; fibrous cavernitis; induratio penis plastica; Penile Fibromatosis; penile induration; Peyronie's fibromatosis
Parent terms: is a penile disease; is a connective tissue disease
Evidence codes: IEA electronic annotation

Associated genes (2):
- hda-3 (Histone deacetylase): implicated via orthology, IEA based on Hdac2 (Rno)
- hda-1 (Histone deacetylase 1): implicated via orthology, IEA based on Hdac2 (Rno)
